exosomal secretion
Sus scrofa, Gene Ontology annotations

The process whereby a membrane-bounded vesicle is released into the extracellular region by fusion of the limiting endosomal membrane of a multivesicular body with the plasma membrane.

Identifier: GO:1990182
Synonyms: exosomal secretory pathway; extracellular vesicular exosome secretion; multi-vesicular body fusion with plasma membrane; secretion of exosome
Parent terms: is a exocytosis; is a establishment of vesicle localization; part of extracellular exosome biogenesis
Aspect: biological process
Evidence codes: IEA electronic annotation

Genes annotated directly (3):
- COPS5 (COP9 signalosome subunit 5): involved in, IEA
- RAB11A (RAB11A, member RAS oncogene family): involved in, IEA
- RAB27A (RAB27A, member RAS oncogene family): involved in, IEA
